# muscle atrophy

Organism: Canis lupus familiaris
Source: Gene Ontology annotations
Aspect: biological process
Evidence codes: IEA electronic annotation

A process, occurring in the muscle, that is characterized by a decrease in protein content, fiber diameter, force production and fatigue resistance in response to different conditions such as starvation, aging and disuse.

Genes annotated directly (1):
- GATM (glycine amidinotransferase): involved in, IEA

Further genes annotated to more specific terms (3):
- ACTN3 (actinin alpha 3)
- CFLAR (CASP8 and FADD like apoptosis regulator)
- MYOG (myogenin)

Identifier: GO:0014889
Parent terms: is a muscle adaptation
Child terms with annotated genes: striated muscle atrophy (3)
